CDK9 (cyclin dependent kinase 9)
Homo sapiens, PTMsigDB

Category: kinase substrate sites curated by PhosphoSitePlus

Substrates and sites (18):
- AR (androgen receptor): S83
- BORA (BORA aurora kinase A activator): S325
- CDK9 (cyclin dependent kinase 9): T186; S353; T363; T362; S347; T354
- H1-1 (H1.1 linker histone, cluster member): S183
- H1-4 (H1.4 linker histone, cluster member): S187
- MDM2 (MDM2 proto-oncogene): S166
- NCOA2 (nuclear receptor coactivator 2): S487; S493; S499; S469
- OGFOD1 (2-oxoglutarate and iron dependent oxygenase domain containing 1): S256
- POLR2A (RNA polymerase II subunit A): T1525; S1616; S1621; T1618; T1540; S1619
- PPARG (peroxisome proliferator activated receptor gamma): S112
- RB1 (RB transcriptional corepressor 1): S795; S807; S811
- RCHY1 (ring finger and CHY zinc finger domain containing 1): T217; S211
- SIRT1 (sirtuin 1): S47
- SMAD1 (SMAD family member 1): S195; S187; S206; S214
- SMAD3 (SMAD family member 3): T179; S213; S208
- SUPT5H (SPT5 homolog, DSIF elongation factor subunit): T784; T775; T768; T814; T806; T799; S782; S773; T791; S666
- TP53 (tumor protein p53): S392; S33; S315
- XRN2 (5'-3' exoribonuclease 2): T439
